Phenotype: abnormal incisor morphology
Species: Mus musculus
Database: Mouse Genome Informatics, Mammalian Phenotype annotations of single-gene genotypes
Description: any structural anomaly of the long teeth, normally consisting of two pairs, top and bottom, that are the most anterior and prominent in the jaw
Identifier: MP:0005358
Synonyms: abnormal incisors morphology
Parent terms: is a abnormal tooth morphology
Child terms with annotated genes: long incisors (21); supernumerary incisors (4); abnormal incisor color (21); small incisors (23); abnormal lower incisor morphology (27); abnormal upper incisor morphology (19); fused incisors (3); misaligned incisors (11); decreased incisor number (26)

Genes whose perturbation gives this phenotype (58):
- Rgsc1490: Rgsc1490/Rgsc1490<+>
- Mitf (melanogenesis associated transcription factor): Mitf<Mi-Or>/Mitf<Mi-Or>
- Fgf9 (fibroblast growth factor 9): Fgf9<tm1Zgwg>/Fgf9<+> PMID:28169396
- Tchp (trichoplein, keratin filament binding): Tchp<tm1a(EUCOMM)Wtsi>/Tchp<tm1a(EUCOMM)Wtsi>
- Edaradd (EDAR associated via death domain): Edaradd<cr>/Edaradd<cr> PMID:5893447
- It (irregular teeth): It/It<+>
- Mmp14 (matrix metallopeptidase 14 (membrane-inserted)): Mmp14<tm1Ktry>/Mmp14<tm1Ktry> PMID:12952213
- Amelx (amelogenin, X-linked): Amelx<Rgsc888>/Amelx<+> PMID:20067920; Amelx<Rgsc888>/Y PMID:20067920
- Slc25a21 (solute carrier family 25 (mitochondrial oxodicarboxylate carrier), member 21): Slc25a21<tm1a(KOMP)Wtsi>/Slc25a21<tm1a(KOMP)Wtsi>
- Ide (insulin degrading enzyme): Ide<tm1a(EUCOMM)Wtsi>/Ide<tm1a(EUCOMM)Wtsi>
- Lmna (lamin A): Lmna<tm2Stw>/Lmna<tm2Stw> PMID:12748643
- Postn (periostin, osteoblast specific factor): Postn<tm1Sjc>/Postn<tm1Sjc> PMID:16314533
- Spry4 (sprouty RTK signaling antagonist 4): Spry4<tm1Ayos>/Spry4<tm1Ayos> PMID:17156747
- Tcirg1 (T cell, immune regulator 1, ATPase, H+ transporting, lysosomal V0 protein A3): Tcirg1<oc>/Tcirg1<oc> PMID:3998439
- Slc39a13 (solute carrier family 39 (metal ion transporter), member 13): Slc39a13<tm1Thir>/Slc39a13<tm1Thir> PMID:18985159
- Exoc3l2 (exocyst complex component 3-like 2): Exoc3l2<tm1a(KOMP)Wtsi>/Exoc3l2<tm1a(KOMP)Wtsi>
- Itga11 (integrin alpha 11): Itga11<tm1Dgul>/Itga11<tm1Dgul> PMID:17420280
- Morc2a (microrchidia 2A): Morc2a<em1(IMPC)Wtsi>/Morc2a<em1(IMPC)Wtsi>
- Ift27 (intraflagellar transport 27): Ift27<tm1b(EUCOMM)Hmgu>/Ift27<tm1b(EUCOMM)Hmgu> PMID:25446516
- Zmpste24 (zinc metallopeptidase, STE24): Zmpste24<tm1Sgy>/Zmpste24<tm1Sgy> PMID:15608054
- Enam (enamelin): Enam<Rgsc521>/Enam<+> PMID:15649948; Enam<tm1.1Jcch>/Enam<tm1.1Jcch> PMID:18252720; Enam<tm1.1Jcch>/Enam<+> PMID:18252720; 1 more
- Gas1 (growth arrest specific 1): Gas1<tm1Fan>/Gas1<tm1Fan> PMID:17525797
- Tgfb1 (transforming growth factor, beta 1): Tgfb1<tm1(Tgfb3)Kul>/Tgfb1<tm1(Tgfb3)Kul> PMID:24056369
- Jmjd4 (jumonji domain containing 4): Jmjd4<em1(IMPC)Wtsi>/Jmjd4<em1(IMPC)Wtsi>
- Ostm1 (osteopetrosis associated transmembrane protein 1): Ostm1<gl>/Ostm1<gl>; Ostm1<om>/Ostm1<om> PMID:23160729
- Pvr (poliovirus receptor): Pvr<em1(IMPC)Wtsi>/Pvr<em1(IMPC)Wtsi>
- Fam20a (FAM20A, golgi associated secretory pathway pseudokinase): Fam20a<tm1Lex>/Fam20a<tm1Lex> PMID:22732358
- Ambn (ameloblastin): Ambn<tm1Nid>/Ambn<tm1Nid> PMID:15583034
- Lrp4 (low density lipoprotein receptor-related protein 4): Lrp4<tm1Her>/Lrp4<tm1Her> PMID:16207730; Lrp4<tm1Her>/Lrp4<tm1Her> PMID:20018657; Lrp4<tm2Her>/Lrp4<tm2Her> PMID:20018657
- Agpat2 (1-acylglycerol-3-phosphate O-acyltransferase 2): Agpat2<Gt(OST438470)Lex>/Agpat2<Gt(OST438470)Lex> PMID:21051554
- Rgsc1473: Rgsc1473/Rgsc1473<+>
- Wnt10a (WNT family member 10A): Wnt10a<tm1.1(KOMP)Vlcg>/Wnt10a<tm1.1(KOMP)Vlcg> PMID:25629078
- Ltbp1 (latent transforming growth factor beta binding protein 1): Ltbp1<tm1a(EUCOMM)Wtsi>/Ltbp1<tm1a(EUCOMM)Wtsi>
- Satb2 (special AT-rich sequence binding protein 2): Satb2<tm1(cre)Vit>/Satb2<+> PMID:16960803
- Ibsp (integrin binding sialoprotein): Ibsp<tm1Jeau>/Ibsp<tm1Jeau> PMID:23183644
- Sp6 (trans-acting transcription factor 6): Sp6<tm1.1Ibmm>/Sp6<tm1.1Ibmm> PMID:18297738
- Eda (ectodysplasin-A): Eda<Ta>/Y PMID:5893447
- Hsp90aa1 (heat shock protein 90, alpha (cytosolic), class A member 1): Hsp90aa1<tm1(KOMP)Wtsi>/Hsp90aa1<tm1(KOMP)Wtsi>
- Gja1 (gap junction protein, alpha 1): Gja1<M1Jrt>/Gja1<+> PMID:16155213
- Mtf2 (metal response element binding transcription factor 2): Mtf2<Gt(XD143)Byg>/Mtf2<Gt(XD143)Byg> PMID:17266133
- Edar (ectodysplasin-A receptor): Edar<dl>/Edar<dl> PMID:5361555; Edar<Dl-slk>/Edar<+> PMID:270322; Edar<Dl-slk>/Edar<Dl-slk> PMID:544312
- Chuk (conserved helix-loop-helix ubiquitous kinase): Chuk<tm1Mka>/Chuk<tm1Mka> PMID:14960276; Chuk<tm1Ver>/Chuk<tm1Ver> PMID:10346820
- Bcl11b (B cell leukemia/lymphoma 11B): Bcl11b<tm1.2Leid>/Bcl11b<tm1.2Leid> PMID:19251658; Bcl11b<m1Jpk>/Bcl11b<tm1Jpk> PMID:23727454
- Grem2 (gremlin 2, DAN family BMP antagonist): Grem2<tm1Lex>/Grem2<tm1Lex> PMID:24686385
- jb (juvenile bare): jb/jb
- Idua (iduronidase, alpha-L): Idua<tm1Efn>/Idua<tm1Efn> PMID:15111796
- Irf6 (interferon regulatory factor 6): Irf6<tm1Mjd>/Irf6<tm1Mjd> PMID:22366192
- Aff3 (AF4/FMR2 family, member 3): Aff3<tm1a(EUCOMM)Wtsi>/Aff3<tm1a(EUCOMM)Wtsi>
- Rpgrip1l (Rpgrip1-like): Rpgrip1l<tm1a(EUCOMM)Wtsi>/Rpgrip1l<tm1a(EUCOMM)Wtsi>
- B9d2 (B9 protein domain 2): B9d2<tm1a(EUCOMM)Wtsi>/B9d2<tm1a(EUCOMM)Wtsi>
- Lamc2 (laminin, gamma 2): Lamc2<jeb>/Lamc2<jeb> PMID:20336083
- Zic5 (zinc finger protein of the cerebellum 5): Zic5<tm1Jaru>/Zic5<tm1Jaru> PMID:15136147
- 4930453N24Rik (RIKEN cDNA 4930453N24 gene): 4930453N24Rik<din>/4930453N24Rik<din> PMID:8830097
- Setd5 (SET domain containing 5): Setd5<tm1a(EUCOMM)Wtsi>/Setd5<+>
- Runx2 (runt related transcription factor 2): Runx2<tm1Mjo>/Runx2<tm1Mjo> PMID:10357935
- Fgf10 (fibroblast growth factor 10): Fgf10<tm1Ska>/Fgf10<tm1Ska> PMID:11062007
- Dlx5 (distal-less homeobox 5): Dlx5<tm1Jlr>/Dlx5<tm1Jlr> PMID:10433912
- Evc (EvC ciliary complex subunit 1): Evc<tm1Jago>/Evc<tm1Jago> PMID:17660199

Further genes annotated to more specific terms (65):
Slc20a2, Inhba, Mast4, Fst, Ltbp3, Nfic, Src, Ctnnb1, Antxr1, Vegfa, Nectin1, Sostdc1, Csf1, Rgsc1460, Fgfr2, Amtn, Lef1, Gata3, Disp1, Osr2, Foxn3, Pax9, Evc2, Arl6, Bnip2,
Tnn, pc, Ehbp1l1, Far, Fgfr3, Fgfr1, Nfe2l2, E330023G01Rik, Rgsc448, Gli2, Ccnd1, Sparc, di, Msx1, Lrp6, Irx1, Lpar1, Br, Acvr2a, Ptch1, Rgsc615, Tbx1, Traf6, Fuz, Peds1,
Prickle1, Rogdi, Nectin3, Vax1, Rgsc268, Cdon, Npr2, Wwp2, Bmp7, Tnfrsf11a, Rgsc1371, Fig4, Pitx2, Strada, Foxa2
